Disease: Galloway-Mowat syndrome 9
Species: Rattus norvegicus
Database: Rat Genome Database disease ontology annotations
Description: A Galloway-Mowat syndrome characterized by onset of nephrotic syndrome with proteinuria in infancy or early childhood that has material basis in homozygous mutation in the GON7 gene on chromosome 14q32.
Identifier: DOID:0061292
Synonyms: GAMOS9
Parent terms: is a autosomal recessive disease; is a Galloway-Mowat syndrome
Evidence codes: ISO sequence orthology

Genes annotated directly (1):
- Gon7 (GON7 subunit of KEOPS complex): ISO from OMIM; ISO from ClinVar PMID:25741868
